Organism: Homo sapiens
Source: GTRD 20.06 (part 4 of 6)
Method: at least one ChIP-seq meta-cluster of the factor in the promoter, -1000 to +100 bp from the transcription start site

Bound genes, continued:
CYB561D1, EXTL3, MT-TW, MED9, FTCD, TM2D2, TMEM106C, STAU2, PCBP4, SMIM14, ZNF212, MRGPRE, CERS1, KAT14, AC010542.4, OSR2, LINC01347, ACBD7, CDC42EP2, GSN, FAM133B, AL359764.1, SLC35A4, TNFRSF1A, NPHP3-AS1,
INPP5B, TSLIG3C, CNTROB, ENSG00000260274, THOC5, ENSG00000238166, RPL38, TECR, MED26, ENSG00000261423, GRK2, MIR548AL, MGAT5B, IQGAP2, HOXA11-AS, ENSG00000280177, CLN8-AS1, ENSG00000280163, HDAC4, HIRA, C1S, TOPAZ1, ENSG00000272282, LINC00327, AC079793.1,
CCDC40, MIR6821, MICAL2, CHCHD10, FBXO30, IFI6, MMS22L, SLC26A2, VPS13B, ZNF286A, CDC6, ENSG00000249240, ENSG00000279484, SLMAP, AC245140.2, STAG1, DNAJA1, AMMECR1L, CXCL2, ZNF41, DNAJB6, AC124067.1, H2AC20, ERI2, INPP5D,
SLC29A2, VPS8, ANKS3, CXorf38, AL807752.2, RBM18, AL450990.1, H2AC25, PRIM2, ENC1, ZNF579, IRF1, MAFTRR, CENPT, PTGIR, P3H3, IGFBP7, AFF2, AL589923.1, NMD3, ALDH1A2, RPL36A-HNRNPH2, RIMOC1, TXNL1P1, HFM1,
AC002368.1, MOK, CHSY3, CDIP1, PDE4B, PHB2, AL033528.2, PHB1, IFIT5, NAA50, Y_RNA, MINDY1, STK4-DT, TFAM, ENSG00000226964, PPP2R2A, NRCAM, AC103591.3, CD40, ENSG00000244560, ENSG00000254454, VPS45, CTBP2, ENSG00000253618, MIR4634,
TRMT10C, BMP8B, NDUFAF6, ENSG00000259700, SPA17, ENSG00000242073, MCM2, C6orf141, PHKA1, TM7SF2, ZHX1, CSF1, RUNX2, SMIM7, ENSG00000240163, VASP, IL1R1, H3C9P, ACACB, MORF4L2, ZCWPW1, ENSG00000262402, RNVU1-6, TMEM165, LRP4-AS1,
KRT8P3, OSBPL1A, SNRNP48, SKAP2, DGCR6L, BACE1, ATXN2L, ERC1, MRPL18, DEPP1, INF2, SF3A1, ENSG00000268870, MT1X, AC005329.2, GNL3, PGAP3, MLF1, AC100835.1, MGA, DHX33, STARD3, RAP1GAP, TUBG1, ENSG00000217801,
HOXB7, SAT1, DBIL5P, ACTL6A, TSR2, RIF1, MIS18A, RAB5B, AC116036.2, YARS1, C9orf163, ENSG00000270177, MOB1A, DCLK1, RWDD3, NFATC3, ZC3H6, RAB3A, SLC2A1, ZDHHC16, SLC25A10, PM20D1, MCM3, RNU6-781P, SLC38A12,
CDC14A, SLC9A7, GNG2, SLC35B2, COX6B1, CABCOCO1, NUFIP1, HYPK, ZBTB34, SLC6A17, YTHDF2, B3GAT3, CDH15, HSPA5, RO60, ENSG00000233246, LPIN2, CNOT4, TMEM229B, KLK3, AL021707.1, LOC100419928, LYRM9, MRPL40, KPNA1,
MEF2A, EIF4ENIF1, SLC39A7, AC211476.2, DNAJC30, TMEM53, RSPH14, EARS2, MAPK8, MRPS10, VPS29, ENSG00000279446, MIR1471, CCDC54, OFD1, CTSD, MYO3A, SEMA3D, TVP23C, LUZP1, NNMT, ENSG00000235159, MLH1, MST1, ZNF606,
NAPG, BEX3, ENSG00000277986, ENSG00000251537, HES7, TNFRSF10A, FADS3, GEMIN4, TXNL1, LEF1-AS1, PSMD6, BCL6, ENSG00000267519, PRAC2, RADX, WWC1, TP73, LAMB2, B3GNT8, WDR83, RB1-DT, ENSG00000229539, AD000671.3, SMG7, LINC03040,
SPOCK3, CHIC2, ZNF783, ENSG00000270344, FSAF1, ZFHX2, DYNLT3, AC007950.2, NHS, AC008743.1, STRN4, EYA3, ENSG00000268173, ZDHHC7, SERPINB1, GABARAP, PRKAG2, CUL7, SUGP2, BRK1, ENSG00000236695, RHOG, AL445490.1, LDOC1, AC092620.2,
CAPZB, PNO1, MT-TE, PIP4K2B, MIR5695, FBXO38, HIST2H2AA4, LOC124905068, ATP5ME, SPR, DMAC2L, NBPF19, PDE3A, FOXC2, ENSG00000196605, CNTN4, SCMH1-DT, TMEM176A, AP002433.1, IGFBP3, RANBP6, NSFL1C, RASSF3, AP1G1, HSPB1,
ENSG00000273004, SCLY, RFESD, NETO1, IL20, ZFPM2, RAPGEF5, PCDH15, SPARC, ZDHHC12, MMP21, ENSG00000243024, ENSG00000239763, HSCB, PSMD13, LINC00574, H2BC20P, CNBP, ARHGEF6, MIR4258, CLOCK, ENO4, HINT2, TYRO3, LOC124905134,
COQ2, ACTB, DDX50, ATP2A2, NDUFAF5, POLDIP3, RFC5, ENSG00000274086, VAT1, THAP9, HMGN2, FBXO34, TM9SF1, SNORD104, TMEM210, HNRNPUL2-BSCL2, CSDE1, ENSG00000251229, AL035420.3, GTF2IP12, ALS2, PRPF38A, TSKU, FNIP2, RNF103-CHMP3,
ENSG00000204894, SHANK1, LOC124904890, XPO5, STAP2, CMC4, CLPTM1L, ZZEF1, ESRRB, DPH7, MKX, ITIH1, GAR1-DT, CCDC85A, WDR31, SYT5, KANSL3, PLEKHA8, PSMA3, WDR89, ZNF324B, PDE7B, ENSG00000260352, GET4, ZNF696,
ENSG00000203709, ADGRG6, FGF22, LEPROTL1, AL157888.1, GBF1, GIT1, ZC3H4, RADIL, MIR4488, GRWD1, PLEKHA1, EXOC5, EP300-AS1, ATP6AP1-DT, WT1-AS, CORO2B, LURAP1, POPDC3, ENSG00000255568, PIP5K1A, ZNF852, ARHGAP11B-DT, DDR2, B4GALT1-AS1,
ABCB7, ZNF746, NXPE3, SMC1B, DNAAF5, SLC2A9, ENSG00000272853, TMC6, THOP1, SURF4, SLC7A7, GFRA2, RNF24, SNRPB, CRYZL1, IRX3, SCO2, USP30, MRPS24, ARIH2, LRRC3-DT, S100A1, CPEB2, ATP1A3, SNORD24,
KRTAP5-AS1, C6orf52, ARMC7, AC040977.1, MSI2, AC005912.2, MANBAL, IQSEC2, TSSK6, AC005288.1, PET117, UXT, AC006449.6, DDX42, CACNA1A, RNF44, KHSRP, DDX54, KIF15, MT-TL1, OGDHL, AC018653.3, DNAH1, RHBDF2, TRIP10,
ZNF81, SEMA4F, ENSG00000231150, BDH1, NEURL1B, LNPK, LINC02256, RASL11A, KDM3A, GLUD1P3, AC126696.1, ENSG00000178636, MTCH2, SNAI2, INTS3, SPNS1, KRTAP10-2, RN7SL736P, EME1, NGLY1, TMEM163, GLRX, OR7A1P, NEK10, PDE4D-AS1,
PITPNM3, WDR26, DAGLA, ENSG00000213391, LINC00339, PDXDC2P, AP003680.1, ENSG00000239969, DNAJC28, CDC42EP1, COXFA4L2, TOP3B, SAXO5, DIO3, GSR, SLCO4C1, TH, CCDC82, OPTN, SLC31A2, NPHS1, BRF2, SORD, SLC17A6, DRC10,
RABEP2, P3H1, RNY4, TMEM105, KCTD11, SEPSECS, CCDC88C, ENSG00000257520, LOC127814295, GOLGA1, ITPRIP, INAFM1, CCDC97, NCEH1, DENRP4, NHEJ1, ENSG00000229291, CEP126, ZNF691-DT, PRKAR1B-AS1, STAG3, RPS2, HAUS7, YTHDF3, ISL2,
AKT1S1, LDLRAD3, ARHGAP42, ZNF574, RUVBL1, MPG, XKR6, MIR6853, ATF3, NR1H3, PRSS48, TMEM123-DT, ITPR2, MIR17HG, HACE1, HOXC10, GSK3B-DT, HOXD3, RORA, COX8A, AHNAK, GGCT, AL109614.1, SNORD25, WNT5A,
ENSG00000267706, ERI1, FANCI, TASP1, AC137630.3, ENSG00000223745, AC073263.2, RNASE11, HDHD5-AS1, PITRM1, CADM3, CGB7, ZNRF1, ENSG00000266036, AL359095.1, GDNF, MTIF2, CDH4, RNF14, NPC2, ENSG00000251445, DEXI, AC004217.1, ENSG00000270084, SRRT,
MYO5A, LOC112268270, LRMDA, MIR762HG, GIPC2, CLEC3B, RWDD2B, COX18, SEPTIN7P13, ENSG00000228327, MAFK, TMEM191A, LINC02210, CNRIP1, CDC37L1-DT, INPP4B, PYGO2, ZNF335, ENSG00000269026, WBP4, MRPS14, ENSG00000280345, MRC2, ANK1, CCDC13,
IPO11, NBR1, ENSG00000230866, HDGF, NUDT16, DNAJB13, GSDMD, PIK3CD-AS2, RIPPLY3, ENSG00000260992, CR1L, MCM5, CLCF1, SPEF1, DAAM2, CKAP4, RN7SKP49, ENSG00000260057, ENSG00000246095, TRIM62, MOB3A, ENSG00000283251, PCBD2, GAR1, DIP2C-AS1,
EBF1, RPL29, DLX4, LRRC78P, SNHG17, KDM5C, ATG4B, HDAC6, PLD6, PPP6C, ENSG00000227492, ENSG00000226419, RPS12P29, ESRRG, NAV3, CSMD2, CYP26B1, RBKS, ENSG00000264187, LYSMD1, OSBP2, ENSG00000259215, ZNF518A, PRR36, SMAD3,
SLC16A6, NFKBIZ, ANKRD53, TTLL9, PTPA, LINC00479, HECTD4, CCDC141, ZNF594, SNX9, MTCL2, RN7SL471P, TEPSIN, TENT5B, RBBP6, SMG1P1, UBE2J2, PAXIP1-DT, KLHL36, ROMO1, GABPB2, ONECUT2, TBCD, NUDT3, ENSG00000227110,
KHDC1, HSD17B11, RNU2-17P, MIR9-1HG, ZNF346, WSCD2, UBA52, ENSG00000250600, GDI1, PIK3R1, ELOVL2, REL-DT, ENSG00000228265, SLK, ZSCAN5A-AS1, NKX2-3, KDM1B, AKAP2, UTS2B, AC100793.2, OAZ2, ENSG00000273340, ZNF329, SCUBE3, NKD1,
HLA-L, PSAT1, MBOAT1, THBS4-AS1, CCP110, RAD21, COL24A1, ENSG00000260081, LOC105372165, CGGBP1, TMEM208, FALEC, ATG13, AC091271.1, GRIN2A, OTOG, ACSS2, ALKBH3-AS1, FLII, BANP, NOD1, LOC105370047, LAGE3, RABEPK, ENSG00000259827,
BGN, JAK3, CTSB, CENPA, MUC12-AS1, VAV3, AC007686.3, ETNK1-DT, snoZ196, ENSG00000214999, CAT, MYLIP, LINC02722, ZNF76, NIBAN1, RUFY2, LAMC3, CDK11A, UBE2E3, ABRACL, LRBA, S100A16, ZNF570, LNP1, FSTL3,
PDX1, ENSG00000279617, TPM4, AC104187.1, ZNF771, AL357033.3, SNF8, RPL15, CNTNAP2, THADA, PTCD1, CDK8, AREL1, RYR1, RAD9A, ZNF674-AS1, ASTL, GNA15-DT, ARL4C, KANSL1, TAF10, ENSG00000229388, EXOSC9, PTBP1, PIGO-AS1,
IL18R1, BDKRB2, C16orf86, CCR10, CDK5RAP1, ZBTB33, CDKN1A, DPY19L4, CNNM2, ADAM22, AP4S1, HAGH, SEC16A, RN7SL521P, LHFPL5, KRT23, MINDY2, CNGA4, CNIH2, MAPK8IP3, SETD6, LINC02985, CHRNA4, IRX4, NDUFS8,
AP000769.2, AL355306.2, CYP2J2, ENSG00000258179, UBALD2, WNT2B, PYROXD1, LINC02454, NUF2, DSCAML1, POLR3F, PMVK, SNORA21, RCCD1, ABAT, CASC2, ZBTB38, KDM5A, LAMA3, CCNE2, ENSG00000234535, DDX59, ANKRD1, AHCTF1, ENSG00000260776,
URM1, CAPN1-AS1, MYEOV, PIGO, CRY2, CLCN6, CCDC30, GDF6, RBM12B-DT, ENSG00000272057, IRF2BP2, RBM34, TTC9C, CTBS, MIA2, MARVELD3, ENSG00000226564, KBTBD7, BFAR, PDGFA-DT, GID4, ORAI3, LINC00642, AXIN1, ENSG00000233937,
ANO7, LRP4, NCLN, SHPRH, SAMD11, MIEF1, B4GALT4, WFIKKN2, SFPQ, DEFB132, TMEM18-DT, ZNF765, ENSG00000233457, ENSG00000230485, ENSG00000259404, RFX3, SNORD46, LINC01074, RABIF, PIGZ, THOC1, RTCB, MUSTN1, NT5DC3, DENND2B,
CFAP99, TPP1, DNAH7, THBS4, ENSG00000267699, ENSG00000283529, EWSR1, NDFIP1, COQ7-DT, TIGD7, ENSG00000238251, SAMD13, POLR1C, AP001062.2, FKBP4, LOC105371083, DUSP5, RPS2P52, RASGEF1A, AC023509.3, COPB1, ST3GAL3, AQP4, ENSG00000178081, NAT14,
MKRN2, DSP, ENSG00000144785, KLC1, LIX1L, VARS1, GTPBP4, DENND6A, PIP4K2C, PEPD, E2F3, AC098934.4, SUV39H1, ARCN1, HEXIM2, TMEM44, ACAD10, CDC20, RELT, AC067969.2, CSE1L, LSM12, ABLIM3, ENSG00000223485, MTCH1,
TNFRSF1B, CBX5, ZDHHC23, ABHD6, BIRC5, CLK3, ENSG00000250325, RNASEH1-DT, RAB18, LINC01635, SLU7, SFXN2, ARHGAP32, TUT1, SOCS6, HAUS8, P4HB, MYO10, UBB, SNORA64, PROX1-AS1, AC074138.1, AL035404.2, DPYS, GUSBP2,
ADRA1A, BLOC1S5-TXNDC5, WIZ, HERC4, CRCP, RPS8P7, SCN4B, CDR2L, ENSG00000272721, HNRNPK, SNORD1C, PLEKHA5, PRUNE2, LPAR3, ZC3H12C, PHTF1, LMF1, GGT7, RRS1, UTP20, C2orf15, FLAD1, PSMD12P1, CXCL3, AL357140.2,
MTERF2, ENSG00000261202, SLC26A10P, AC092171.2, RBBP7, MBNL1, EXOSC8, FASTKD5, CDKN2B, RNF31, AP2B1, H6PD, SNUPN, MRPS18B, CDKN2AIP, HDGFL3, CPZ, RNA5SP323, BBS1, PON2, MAEL, PLPBP, FNIP1, LINC02980, LRFN3,
SECISBP2, STAU2-AS1, NADK, AC005262.2, UHRF2, ZNF300, LDAF1, ATP13A2, SNAI1, SWT1, ENSG00000260572, HEPACAM2, SYMPK, KTN1-AS1, PDE1B, AC011484.1, RNF145, LMAN2, ENSG00000233509, C11orf98, PLXNA3, FBXW9, AC004522.3, RNF11, GLUD2,
ENSG00000231304, NBPF11, BCAT2, DERL1, ACYP1, LCA5, PIDD1, CELF4, OPA3, UBA6, RNF170, HSF2, ENSG00000226912, SRD5A3-AS1, ZNF710, CLDN12, OGT, AC069503.3, ENSG00000249572, H3P9, CFAP77, MIEF2, EEF2, CTNNBIP1, RPL13A,
TRMT11, CPNE3, RPL23A, INTS6-AS1, ENSG00000280571, AGFG2, QTRT1, DNAJC7, PRR5-ARHGAP8, TMED7, CR936218.2, HPDL, VLDLR-AS1, ZSCAN25, MDK, NOTUM, BCAT1, KIF21A, AC008897.2, PCED1A, IKZF2, CTNNA1, CPNE6, PCDH10-DT, NEK2,
SPX, APBA1, RABL6, FRMD4B, CDCA3, SYTL2, ENSG00000167807, ENSG00000277922, GADD45A, STMP1, WBP2NL, TMEM179B, BIN2, ENSG00000271938, FBXL9P, VPS51, MSRB1, MZT2B, SCP2, PWWP2A, AKR7A2, ENSG00000279711, TYW5, MT-RNR1, NEUROD1,
LAMTOR2, RAET1G, SH3RF1, DPYSL3, PRKD2, CHD7, NBPF14, GJD3, GMIP, FECH, NUDT12, ENSG00000238058, ST3GAL4, IGLV2-14, NSRP1, RALY, AK4, PENK, TMEM260, ELOF1, TSPAN6, ENSG00000248238, CLN6, RNF144B, MTMR2,
POMC, LSM10, ARPC4, NPM3, PHF3, TBPL1, GPHRB, IPO8, PIGBOS1, SUSD2, EFNA4, TIPARP, CIMAP2, PAIP2, GRK6, ENSG00000230091, SLC12A2-DT, NACAD, ENSG00000250634, HOXA3, TMEM9B, AC027808.2, FN1, NSMCE1, KF456478.1,
ADM2, NIBAN3, ENSG00000267751, FAF1, GAK, PTAR1, AL033504.1, ENSG00000279114, GPRC5D-AS1, L2HGDH, AC009163.7, ENSG00000268149, PREX2, SPMIP8, NMI, RNFT2, CLTB, SNHG12, TAF11, FAM222B, FAM81A, SDHAF2, USP5, MMADHC, TIMP2,
QTMAN, ENSG00000264070, ENSG00000260093, PLAGL2, TSC2, TMEM117, CEP89, ENSG00000254610, COG6, NAGK, ZBTB45, KRT222, NOL8, UQCC6, ARHGEF12, DDX56, SLC30A5, TMEM158, ANO10, MAPK3, ZFP1, ENSG00000270673, TIMP3, AC104985.2, ASCL2,
LRP8, QPCTL, ENSG00000231441, ZNF688, BORCS8, AIRIM, SCAT2, ENSG00000223508, HHIP-AS1, MFSD1, PRC1, ARL6, ANKRD17-DT, MYO6, SH2D7, NUP133, C1QBP, AGBL5-AS1, MAML3, TMEM161A, EPS15L1, ZNF84, CSTF1, PIGG, ENSG00000258748,
UHMK1, BDNF-AS, GSKIP, ENSG00000255966, ENSG00000141979, SQLE, NMRAL1, ENSG00000196826, DHRS13, MON1B, VPS13D, ENSG00000279613, EPHB3, DSP-AS1, CARD8, FKBP7, GALE, CKB, ZBTB9, CNOT9, PEX1, ABCB9, ZZZ3, BORA, ALDOC,
ADAM33, AEBP2, GPX1, DDX23, ITPKB, ORMDL1, MROH1, IER3, MKRN1, ENSG00000248668, PIKFYVE, MLNR, LHX3, NIF3L1, NARS1, CA13, AC006213.2, ZSWIM7, SLC25A53, DGKZ, ALX4, AMFR, ZNF250, FKBP8, ANKRA2,
RHEB, LINC02018, RNF149, PEX10, UBXN2B, MCM9, KBTBD2, PRKCH, MIF4GD, ODAD2, SEPTIN9, PRANCR, ALKBH5, LYSMD2, DDB2, MCM7, SEC61G-DT, PRICKLE1, GSTO1, SLC1A3, LINC01816, CT75, ENSG00000247373, ZDHHC4, RPS12P7,
ENSG00000278966, LOC124903629, USB1, MAPT, STT3A-AS1, ENSG00000240063, FAM241B, NGDN, ENSG00000235354, YWHAB, GDF7, ZNF436-AS1, GPATCH8, CEBPZOS, CTC1, MEIG1, TTLL5, AC004803.1, TATDN1, UTP23, ST20-MTHFS, ENSG00000235672, ENSG00000233108, CENPS, AC004825.2,
RHOC, AL157371.1, ZNF546, PRKCSH, ENSG00000227073, AHI1, MESD, CCDC62, STOX2, MEAF6, C2orf72, NCALD, ARL8A, SNORA24, TIMM44, MID1IP1, STAG3L4, ROCK1, STX2, MAPK10, SNORA17A, ADRA2C, NEU1, FZD4, NDUFV2-AS1,
WDR11-DT, ENSG00000215067, GSPT1, SNHG19, SHC2, EPB41L4A-DT, IFFO2, ENSG00000277099, HELQ, CDIN1, NDFIP2, VPS13B-DT, DMTN, CCDC191, TCERG1L, DYRK3-AS1, SAMD14, TDRD3, YJU2, USP27X-DT, EGLN3, KANK3, EMP2, XPNPEP1, AC022182.1,
SLC34A1, C17orf58, ENOX2, IQCH, RND3, NFIA, ENSG00000270412, CNOT12, CDH22, MAP3K5, DANCR, ATXN2-AS, SPCS1, PABIR1, TCEA2, SIRPA, PLEKHG5, GULP1, CACNA1G-AS1, STAC2, AL137784.2, ENSG00000254699, AC015813.4, UQCRH, ENSG00000214823,
MED28, PRRT3-AS1, FST, WDR86, GOPC, ENSG00000228288, ISCA2, SHKBP1, IDH3G, ENSG00000256073, ERVK3-1, ENSG00000280247, MIR6815, TMEM177, IRX6, SYT17, GINS2, HSH2D, INPPL1, ARFGEF3, NUP188, GTF2H3, AC022364.1, MYEF2, PICSAR,
RNU5E-6P, CCNL1, EYA2, SEMA5B, FLOT1, IFNGR1, RSBN1L, WWP2, NEGR1, AC010336.1, ZNF121, KPNA2, ATF6B, AC083843.2, ROSSALIND, EPS8L2, WBP11, SLC12A3, PIK3CA, SPICE1, UPK3A, BOLL, BRME1, FITM1, MED20,
CCDC138, ECPAS, ENSG00000224467, C1GALT1C1L, TOX2, AC114489.1, LUC7L2, HIPK3, TIAL1, IL1RAP, PHF11, WDR81, PSMA5, OSCP1, UBR3, ENSG00000264920, FBXL19, VCF2, AC011747.2, LPIN3, RN7SKP114, FAAP20, MIR3189, DNAJC10, PIP4P2,
AL645608.1, PTPMT1, CKAP2L, TCEAL4, HEATR5B, GMEB2, NKD2, TOGARAM1, EIF4B, CTDNEP1, LSM6, HPD, PARGP1, CDKL2, TAGLN2, B4GALT6, SH2D6, TTC39B, CCDC86, ZNF140, EIPR1, LINC01089, MPRIP, LINC03048, ENSG00000250362,
CDCP1, RXRB, LINC01168, KLHL26, TAP2, PDZD2, TACC1, NELFE, RFX1, KDSR-DT, DAW1, LINC00847, RBM7, G0S2, DPH5-DT, OR2L3, LINC02953, GRIPAP1, PARP2, MTX3, SLC25A52, HMGXB3, LRRTM1, RGS17, SYAP1,
DIAPH1, ZNF470-DT, GNPNAT1, AL049874.3, AL020996.1, AL023803.3, KCTD21, ENSG00000260519, BAZ2A, MPV17L, ITM2B, SNHG4, ENSG00000261717, MAN2B1, SLC12A6, SFT2D3, AGO2, SUN1, SCAMP2, LPIN1, THBS3-AS1, DGKH, LEKR1, TRIM33, ACP6,
GRB14, CLDN7, BCL2L2, DDX27, ENSG00000277859, ARHGEF7, TMEM45A, ADAMTS14, ENSG00000241456, AL138831.1, RAD50, STIM1, ATRNL1, CFL1P1, NANOS3, CDC25A, LEF1, SDHAP3, TEX19, VGF, ZNF774, GRHPR, TAPT1-AS1, FOXI3, AC073610.2,
AP000350.5, ETV5, RPS3A, COPS9, PIWIL3, UGDH-AS1, MRPL3, ME2, SZRD1, PRKCI, SFTPC, ARL4A, RHNO1, ANGPTL4, AC097358.2, ENSG00000248092, GTF2F1, ENSG00000279678, RRAS, MYO1D, NAIF1, AKAP8, RPS4XP16, AMER1, MZF1,
SLC50A1, SGK1, MAPK7, RMDN2, VAMP8, SLC26A5, ADAMTS5, ZNF778, KBTBD6, NUSAP1, ENSG00000251670, CARS1, AATBC, ENSG00000181135, SLC12A9-AS1, C3orf70, L3MBTL3, RNF113A, AL109923.1, TRAF3, ITPRIPL2, DGAT2-DT, DPP8, MBD1, GMPPA,
SNRNP25, ATRX, MIX23, AC092118.2, EPS15, RPP40, NYAP2, FGFR4, KCTD21-AS1, VWA7, GPAT4, ENSG00000186184, FRS2, RPS27, SMPDL3B, EVA1A, AL139142.1, SGPL1, ENSG00000234043, ENSG00000229672, TENM3, ENSG00000258568, MYORG, SLC12A4, AC137834.2,
WDR1, ASB6, SNORD51, GOLM1, HGFAC, PGM5, AL020997.2, DHDDS, INO80B-WBP1, FAM124A, UGDH, GNB4, RNA5SP307, CCNYL1, ENSG00000245322, RNF207, ENSG00000276496, DUS3L, BCKDHB, GJC3, LINC00472, OSBPL10, ESCO1, RFC1, COP1,
ENSG00000267506, ZFX, AL596247.1, RRM2B, PSME3IP1, H2BC17, CHRNA3, RETREG1, PECR, ZNF516-DT, RGMA, LOC105371430, SEMA6A-AS2, GPCPD1, PLP1, LOC124909496, DUSP3, NCOA2, PITX1, MED6, PUSL1, BEND3, ENSG00000262560, PAFAH1B1, CTIF,
ZFP28, MECR, LINC02777, ZKSCAN2, GET1, HAPSTR1, FAM3A, PCYOX1, COL9A2, TMEM70, CECR2, TNNT1, CFAP90, MIR3190, GPR156, ENSG00000253552, BTBD1, ENSG00000260148, POLM, AFG3L2, RNU5D-1, LRRC63, GRK1, EPHA10, LINC03015,
SLC47A1, LRATD2, ZFP30, CENPF, PARD6A, SAXO3, PMS2CL, CUTA, AP001160.3, ENSG00000258691, SQSTM1, MC5R, CENPU, AC242426.3, CYB5D2, TMEM222, IFT52, ENSG00000272562, PRDM5, MRPS16, ABCB4, GHITM, ZC3H13, SUPT6H, ICA1,
PLA2G15, RNH1, ENSG00000267395, UNC119B, PHLPP1, GALR3, ENSG00000215477, C1orf52, CFAP210, ENSG00000249650, RAMAC, STX18-AS1, DNAJC27-AS1, MYO9B, INTS5, ENSG00000260219, NXT1, HS6ST3, DSE, TMEM41A, HHIP, AL365436.2, VIPAS39, AC114488.3, UNC80,
JPH3, BCAN-AS2, GALK1, ENSG00000260170, PLPPR2, KLHDC3, AC051619.7, LOC107984643, KHDRBS1, MS4A6A, CREG1, SUCLA2, SPEF2, FUBP1, CNTNAP1, ENSG00000148362, ENSG00000267174, VCPKMT, NOL4L, ENSG00000256825, RIMS1, NUBP1, RNF213-AS1, PINK1, DNTTIP2,
SLC30A3, TECPR2, MRPL20, SNRNP27, CYP2E1, RMP64, ZNF738, AC025262.1, MCUR1, ENSG00000225385, WNT7A, FGF20, TRPC1, PRH1-PRR4, ENSG00000111780, CIAO2A, IRF2-DT, FBLN5, HAS2-AS1, IKBKB-DT, H3C8, ZNF513, H1-4, CYP2U1-AS1, MLX,
SNX18, ENSG00000261427, RPN2, IFI30, ETV1, LRPAP1, MFSD12, PTGER3, ZNF395, POLE3, GJB2, APOL2, PPA2, NAXD, GREM1, POLQ, CNNM3, TADA2A, ZNF799, KDSR, ING2-DT, AP000692.2, RAB3IL1, ACSL4, PRDX1,
UBXN7, LMO7-AS1, ENSG00000279122, WNK1, NAP1L3, TUBB3, MT-TQ, RAB3IP, ENSG00000272980, ENSG00000254732, FAM86FP, ENSG00000279692, ENSG00000158169, ENSG00000197536, UGT8, ARHGAP1, MBIP, NCAPD3, UBC, CCDC88B, AP4B1, NAA30, MEX3D, VWA3B, CCT3,
BMP8A, PCTP, PTPRA, ENSG00000237863, SLC25A43, TNFAIP2, SNORD65, EFNA1, RAPGEF1, ANKRD7, MATN1-AS1, OSGEP, ENSG00000256500, ENSG00000272086, TSNAX-DISC1, DTD2, ZNF416, TXNL4A, OGFOD2, AL138995.1, FDX1, CORO7, MAD2L1, IKBKB, RNF175,
AC138207.4, ENSG00000231711, ENSG00000258658, H2AC8, TBX4, GNA12, BBOF1, LENG9, TIAM1-AS1, ORC5, TFPI, ENSG00000270982, RAB11A, SLC19A2, B4GAT1-DT, ENSG00000254860, AC008738.1, CKAP2, CSRP2, TTC23L-AS1, SLC39A3, ZSCAN21, PPIF, IFNGR2, ENSG00000229947,
TMEM60, AC091965.1, ZC3HAV1, KIF3A, LOC124901355, SP1, GDI2, UBE2A, CNOT6, VGLL4, SOS2, GSTK1, MRGBP, ARAP1, SLIRP-OT1, KCTD6, PWWP2B, ENSG00000223725, SCARNA16, MMP24, LOC101927259, PIERCE1, ENSG00000256044, SLC71A3P, ENSG00000276609,
CRYBA2, ASPA, NIPSNAP1, UST, USP34-DT, TRIM44, AL355490.2, PTPN9, SRF, FRAT1, DCDC2B, FRG1HP, POLD2, SDF2L1, CDC50A, PERP, ALCAM, INGX, ENSG00000229590, ENSG00000271857, BPTF, HLCS, OTUB2, KANK2, LOC124902769,
PHTF2, MAP7D2, LARS2, GRPEL1, RAP1GDS1, EIF2B3, LRRFIP1, PSMB8, TSPYL5, RAB4A-AS1, NQO1-DT, DOCK11, ZNF559-ZNF177, AL160411.1, NXPH1, ENSG00000260774, INKA2-AS1, ZNF362, TMEM87A, RGS10, ATG2A, SLC41A3-AS1, AC098614.1, NKIRAS2, HARS1,
ZNF623, SMIM15, AC012531.1, SNAPIN, MRPS18C, ENSG00000277460, GORASP2, POLRMT, GPT2, ANKRD6, CDYL2, PDCD2, NHSL3, POTEH, VCF1, MNAT1, VILL, LINC01003, DMKN, OLMALINC, SNHG10, AP006621.4, HYAL2, DHX58, RAB3IP-DT,
UNC13D, ARHGAP44, HSD17B1-AS1, RPP38, EZH1, ZACN, YTHDF1, NKX2-1, CADPS2, RTF1, DHX9, ADCY3, MDFIC, MED8, MIPOL1, ENSG00000246448, ZCCHC10, TIAM2, AC005332.1, ARAF, ENSG00000237499, MISP, POLR3E, ENSG00000260233, TOB2,
RDM1, TMEM72-AS1, PAX6, MRPL47, KIAA1671, LINC01607, MRPL12, RAB27A, NAF1, AACS, ENSG00000280987, RBM12B, RAD51, GS1-24F4.2, NINJ1, AL139288.1, GPR158, PSMC1, LINC02288, ALG6, WNT10B, RPP14, ENSG00000230185, ERV3-1, EEF1AKMT1,
EFS, ENSG00000124593, AAK1, ASB1, AP000894.4, NFXL1, EFHB, NRN1, RIDA, TTYH2, MAGIX, VPS35, ACTR6, CIBAR1-DT, H3C12, AZGP1P1, VRK2, AC010654.1, CSNK1E, ZNF670, AC009127.1, HEMK1, DNAAF6, DDX24, CHCT1,
LOC124909425, PDS5B, ALOXE3, MRPL42, SFRP4, ENSG00000215838, AC009570.1, OLFM3, DUSP9, CTDP1-DT, KCNT1, CATSPERD, COX6B2, LOC102723324, PITHD1, AC090912.1, KIZ, PLK1, ENSG00000217805, RAD17, POLR2M, AC138811.1, ARID3A, GPAT3, CRKL,
SELENOH, H2BC9, AL357054.4, SDHA, ENSG00000255872, CELF5, TSPOAP1, SLC10A7, ALKAL1, FP565171.1, URB2, NUDT10, ILF2, CXorf58, ST20, PRRT4, FAM234A, SHLD3, ATP2A3, IRAK1, SMAD6, ENSG00000279809, SIL1, COPZ1, IFNLR1,
YWHAH-AS1, SYCN, UAP1, HRCT1, MIR5091, GEMIN5, NANS, ZIC3, RAI1, AL136307.1, FZD6, LONRF3, FAAP24, ENSG00000254554, TRMT112, ELOA, MEIS1-AS2, DUBR, COL9A1, CCT5, BHLHE41, TOR2A, GREB1, CZIB-DT, SLC38A7,
ENSG00000105793, SNORD50B, CYC1, LTBR, ST7-OT4, SET, PDHB, CRTC3-AS1, BCKDHA, PRR25, USP18, ZNF2, USP4, RFX5, ENSG00000248334, ESX1, PSTPIP2, LOC103344931, MT-TI, NFX1, ZNF621, ENSG00000258325, SLX9, REST, HES6,
ENSG00000234678, STAG3L3, PTGR3, POLK, SLC38A9, BAG6, SLC49A4, SCAI, METTL16, WDPCP, MPPED2, ESS2, PSMB10, FAM114A2, ENSG00000213228, CEP57, RAB6D, IFRD1, RAD51C, FDXACB1, TOLLIP, PXN, PGD, ENSG00000226183, FANK1,
PRADC1, PDZD7, SEMA7A, ENSG00000227634, DRC2, FZD10-AS1, ENSG00000279450, USP34, MAPK11, AC005342.2, ENSG00000243766, TMEM216, EEF1A2, COPS6, AC113192.3, SNORA57, RAB8B, C6orf47, PPARD, REPIN1-AS1, AL353803.4, BLM, ANK3, CD99P1, HAT1,
RPS19BP1, SYNCRIP, ENSG00000258457, BMP1, MTFP1, NIN, ENSG00000271991, ZMYND10, TENM4, NIPBL, ENSG00000282682, LMBR1L, EMD, ENSG00000277496, DIS3, AC092143.2, GRAMD2B, ENSG00000280400, RPP21, STAM, ENSG00000280671, NQO2, PHF10, PPAN, IRF2,
ENSG00000239445, ATPSCKMT, CENPL, DDB1, AP5M1, RIOX1, NDUFS4, ILDR2, HS2ST1, AC025754.1, TSHZ1, RAD23B, BNIP1, MYO1C, FKRP, CPLX2, GABPA, MEGF9, HLTF-AS1, EXD3, BATF, SPRYD4, DVL1, MYL12-AS1, ENSG00000228323,
LOC105376588, EXOC8, ZNF687, RGCC, URGCP-MRPS24, DPF3, PNMA3, DFFB, PPT2, LOC124903670, ZNF800, GUSBP11, ENSG00000188002, TTC9-DT, ENSG00000260778, ADIPOR1, OPN3, PHPT1, USP11, BCL10, RNU4-2, RANBP17, PPCDC, GRM4, C10orf53,
PGRMC1, KCNB1, NAA50P2, CDH13-AS2, ENSG00000263063, SIK2, TERF1, HID1, ATAD5, ENSG00000260285, HUWE1, CISD2, HIVEP2, GRB10, ENSG00000283663, TFB1M, CCAR2, CENPP, FBN3, SLC18B1, ZNF649-AS1, ECE2, NDUFAB1, CAMTA1, CNOT1,
HSPB6, CCNB1, PAFAH1B3, RNF41, AFAP1L2, PRKAR1A, SAMD12, ARV1, MIR1225, TEX30, ESRRA, VTRNA1-3, ARC, LINC00896, AC087289.5, ZBTB48, POLR2F-AS1, PGR, ABI1, POLR1B, CLU, ADD3, ATP11A, H2AC4, RGS16,
LIPG, RASSF8-AS1, ELOVL5, TMED2, MSC, GARIN5A, CCDC6, EBPL, LRIF1, GABRE, AC118755.2, CTDSPL2, MB21D2, SCML1, H2BC15, PDGFC, HYKK, XPO4, GALNT9, CATSPERZ, AL353708.3, AC026202.2, R3HDM1, HOXD9, ENSG00000270604,
AC090826.2, TIMM17A, ENSG00000280222, COTL1, CALM2, ATP5F1B, LRRC8D, CDKN3, ZNF536, LRFN4, AP004609.3, MRPL22, LDLR, TBC1D1, HSPA4, UBAP2L, DCDC1, KICS2, TIGD1, IGLV11-55, HELZ, SLAIN1, ELP1, MRPL30, LINC02851,
NPM1, EEIG2, CCNO-DT, LOC124904411, KLF10, TRAF3IP2-AS1, CLEC16A, MLXIPL, MEAK7, ARHGAP25, PLEKHG6, BRD8, MIR7845, TIRAP, SUCO, NEK4, PKNOX1, ITGA7, ECHDC3, TMEM175, RPS6KB1, OXTR, ENSG00000152926, ATP2B2, ENSG00000273961,
ST3GAL1, ATP9B, NT5C, IDE, MAP4, HS3ST5, MYSM1, SIKE1, RPS6KL1, AC004706.1, ENSG00000237854, PIP5K1C, STX8, FES, TMEM200B, DHRS1, DEMA1, MFF-DT, PRKCQ, PCLAF, FADS1, INKA2, SEC14L4, HNRNPUL1, ARHGDIG,
GIN1, NRTN, CBR4, CHST8, ZNF618, NUDT13, CACNG2, TTC41P, FASTKD1, ZNF385A, LOC124903523, NEUROG3, AC027031.2, CDK5R1, ABALON, ENSG00000256514, MED23, HIGD2B, FAM110D, BMPER, TTLL1, ATF7IP2, CHERP, UNK, FBXW7,
PPAT, JMJD1C-AS1, AC027243.2, NOL12, BCOR, ENSG00000244649, ZC3H7A, DHRS12, ENSG00000230932, FKBP14, BTBD3, ZNHIT3, BRD9, AP2A2, NPDC1, ENO3, RMDN1, PSMD1, TOR3A, COPA, RPL39L, SMIM10L2B, EVL, NUMA1, SCRIB,
TLE1, LINC01124, RDH10, FLYWCH1, ZNF14, SLC6A6, ERLIN2, FAM117B, SETD1B, ENSG00000227938, TTC5, ERFE, AC078909.1, ZNF782, AL645939.4, MED1, ZBED5-AS1, LHX6, TCF15, GPR137C, AC073288.2, ENSG00000275559, BAIAP3, FAM120C, ENSG00000237938,
SLC37A3, GPR173, BRF1, RAVER2, KIAA0930, AMACR, GDF9, NOXA1, ENSG00000255679, NAAA, GAREM2, NOC2L, ZNF175, ENSG00000272297, VAX1, PPP5C, MTMR4, PIAS3, HSPA9, MSH2, ZNF763, CDCA2, ZNF649, RAB14, TSPAN7,
RAB35-AS1, SMIM13, AC061961.1, OPRL1, TXNDC17, ADAM10, SEMA3C, COL6A4P1, METTL14-DT, HCAR2, HOXD10, AC026803.2, TRIM25, LOC100129456, MIR4500HG, RORA-AS1, TSPY26P, GRSF1, CDC34, PPFIA4, ENSG00000215483, DDX6, POR, ABCA3, PDPR2P,
TMEM203, ZW10, ENSG00000272172, ENSG00000228572, ANAPC2, SLC25A33, TTYH3, TAF6L, ENSG00000279673, ENSG00000283563, HGH1, RRP7A, ENSG00000215464, ZFAND2A-DT, SAP18, DDX46, AC006960.3, EFR3A, ENSG00000174403, ENSG00000230769, DOHH, ENSG00000275674, NPC1, SF3B6, TMEM164,
NXPH4, UBE2D1, CTDP1, LOC124904769, RN7SL832P, TM4SF19-AS1, JUN, AFG2A, AP1S2, ZIC2, MEOX1, ENSG00000226944, ZRSR2, PRF1, NPRL3, HIKESHI, COX6CP5, MMP23B, EIF4A3, STEAP2, POC5, RN7SL484P, KCNIP2, C2CD4A, HSPA12A,
ENSG00000251015, AC105219.2, AC074286.1, NDUFS5, PTF1A, MIR3928, BACH2, NDUFB11, ENSG00000233155, NCKIPSD, CHDH, MCRS1, LARP6, RNF40, INPP5K, OSGIN1, UBALD1, MLF1-DT, IRAK2, ENSG00000251301, MSL3, AC090023.2, STAM2, UGGT1, GLI1,
ENSG00000145075, ENSG00000267598, AC112236.2, RAB7A, USP8, C5orf24, ARHGAP29, TGFB1, LRP1, SH2D5, AL022323.2, ROCK2, WDR5B, SLC39A9, TMEM263, EFCAB14, EIF3H, ENSG00000235214, CBX8, LINC02356, ZNF695, BTK, DYNC1LI2, DYNC1I2, TRIM23,
ENSG00000271855, ZNF143-AS1, ANKRD9, PEX5, BBS7-DT, C12orf76, SPMIP5, RAMP1, SMARCA4, NDUFA3, TSEN15, ALPL, NALT1, RNA5S17, HCG20, AC113391.2, GYS1, VPS52, MTRFR, MRPL50, LMTK2, PADI1, OTUD4, FOSL2-AS1, MIIP,
PPRC1, SEC62, G3BP1, TMEM116, UBE2V1P4, CRHR2, GARNL3, ZNF764, RPUSD1, MAN1A2, CTBP1-DT, IFT140, AC097372.1, R3HDM4, GLT8D1, NRL, ERMARD, CACNB3, RFPL2, FOXK2, NUDCD1, ENSG00000111671, MREG, AC103724.3, TNS2-AS1,
STK17A, SAP30-DT, MAK, ZFYVE28, ENSG00000105889, WASHC2C, EXOSC5, KNOP1, ZNF251, HSP90AA1, ITPR1-DT, ENSG00000280211, IL13, CROT, ENSG00000223716, AC012508.1, TRPC3, DRD1, ZSWIM9, RPS5, LINC01494, PPP2R2D, TULP3, RTCA, IGF2,
DNAJC3-DT, RPL6P28, LCDR, BMP4, IMPACT, SNRNP40, NAT9, AL031186.1, KIF1B, HDAC7, LINC02593, RNU7-1, POGK, AC053503.5, HS6ST1, SNAP23, BMS1, MAN1A1, ENSG00000213409, ATP6V0D1-DT, GORAB, EID2B, LINC00687, RDH5, ARPP21

Factor: AFF4 (ALF transcription elongation factor 4)
